Elevated sweat chloride
Homo sapiens, Human Phenotype Ontology gene annotations

An increased concentration of chloride in the sweat.

Identifier: HP:0012236
Synonyms: Elevated sweat Cl; Elevated sweat Cl-
Parent terms: is a Abnormal sweat homeostasis

Genes with this phenotype in their diseases (24):
- CA12 (carbonic anhydrase 12): isolated hyperchlorhidrosis (OMIM:143860, 7/7)
- CEACAM3 (CEA cell adhesion molecule 3): Cystic fibrosis (ORPHA:586, very frequent)
- CEACAM6 (CEA cell adhesion molecule 6): Cystic fibrosis (ORPHA:586, very frequent)
- CFTR (CF transmembrane conductance regulator): Cystic fibrosis (ORPHA:586, very frequent); bronchiectasis with or without elevated sweat chloride 1 (OMIM:211400, occasional); cystic fibrosis (OMIM:219700, 77/77)
- CLCA4 (chloride channel accessory 4): Cystic fibrosis (ORPHA:586, very frequent)
- DCTN4 (dynactin subunit 4): Cystic fibrosis (ORPHA:586, very frequent)
- EDNRA (endothelin receptor type A): Cystic fibrosis (ORPHA:586, very frequent)
- FCGR2A (Fc gamma receptor IIa): cystic fibrosis (OMIM:219700, 77/77)
- FUCA1 (alpha-L-fucosidase 1): fucosidosis (OMIM:230000)
- GCLC (glutamate-cysteine ligase catalytic subunit): Cystic fibrosis (ORPHA:586, very frequent)
- GSTM3 (glutathione S-transferase mu 3): Cystic fibrosis (ORPHA:586, very frequent)
- HFE (homeostatic iron regulator): Cystic fibrosis (ORPHA:586, very frequent)
- HMOX1 (heme oxygenase 1): Cystic fibrosis (ORPHA:586, very frequent)
- KCNN4 (potassium calcium-activated channel subfamily N member 4): Cystic fibrosis (ORPHA:586, very frequent)
- MIF (macrophage migration inhibitory factor): Cystic fibrosis (ORPHA:586, very frequent)
- SCNN1A (sodium channel epithelial 1 subunit alpha): bronchiectasis with or without elevated sweat chloride 2 (OMIM:613021, 1/1)
- SCNN1B (sodium channel epithelial 1 subunit beta): bronchiectasis with or without elevated sweat chloride 1 (OMIM:211400, occasional)
- SERPINA1 (serpin family A member 1): Cystic fibrosis (ORPHA:586, very frequent)
- SLC11A1 (solute carrier family 11 member 1): Cystic fibrosis (ORPHA:586, very frequent)
- SLC26A9 (solute carrier family 26 member 9): Cystic fibrosis (ORPHA:586, very frequent)
- SLC6A14 (solute carrier family 6 member 14): Cystic fibrosis (ORPHA:586, very frequent)
- SLC9A3 (solute carrier family 9 member A3): Cystic fibrosis (ORPHA:586, very frequent)
- STX1A (syntaxin 1A): Cystic fibrosis (ORPHA:586, very frequent)
- TGFB1 (transforming growth factor beta 1): Cystic fibrosis (ORPHA:586, very frequent); cystic fibrosis (OMIM:219700, 77/77)

Genes in whose patients this phenotype was looked for and not seen (5):
- CCNO (cyclin O): primary ciliary dyskinesia 29 (OMIM:615872, 0/9)
- ITPR3 (inositol 1,4,5-trisphosphate receptor type 3): immunodeficiency 133 (OMIM:621254, 0/1)
- PNLIP (pancreatic lipase): pancreatic triacylglycerol lipase deficiency (OMIM:614338, 0/2)
- AGR2 (anterior gradient 2, protein disulphide isomerase family member): respiratory infections, recurrent, and failure to thrive with or without diarrhea (OMIM:620233, 0/13)
- NEUROG3 (neurogenin 3): congenital malabsorptive diarrhea 4 (OMIM:610370, 0/3)
